Human T-cell leukemia virus type 1
Homo sapiens, Enrichr library Rare Diseases AutoRIF ARCHS4 Predictions

Set type: genes associated with a disease
Resource: https://amp.pharm.mssm.edu/geneshot/

Genes (200):
APOL3, IRF9, CORO1A, PARP10, TAGAP, TAP1, PLEKHO1, CDC42SE1, PPM1M, PARP12, PTPN6, PLAUR, DOCK8, CORO7, IFI35, RAPGEF1, CYBA, IRF5, HCLS1, AMPD3, ARID5A, CTSZ, PTPN1, IKZF1, RELB,
CD68, ARHGEF1, MAN2B1, EPSTI1, SIGLEC1, EMILIN2, NOD2, ITGAX, LCP1, RIN3, PLEKHO2, RNF19B, MYO9B, NCF1, SMAP2, SPI1, SOCS3, DUSP5, TNFRSF1B, IL7R, MOB3A, IL1RN, PTPRC, GPR132, IL2RG,
TNIP1, OAS2, RUNX3, HELZ2, HCK, IRF1, GRK2, RAC2, STX11, HAPLN3, RASSF5, STAT6, CD274, PIK3AP1, DEF6, CCR5, GPSM3, VASP, HLA-E, LAPTM5, CRTC2, PSD4, JAK3, ADORA2A, THEMIS2,
CD40, BATF, MX2, PARVG, PILRA, RHOG, CD53, TNFRSF14, NCKAP1L, SBNO2, NFKB1, CYTH4, LPXN, OSCAR, GMIP, DENND1C, TRIM25, CSK, SIGLEC9, IL16, SQOR, SAMSN1, HLA-A, NFKB2, ELF4,
ARPC1B, NINJ1, MGAT1, SLAMF7, CD4, ISG20, PIK3CD, LILRB1, WIPF1, SELPLG, EFHD2, ARHGAP30, SLC43A2, AKNA, LILRB2, ARHGAP25, CD3E, TNFAIP8, PML, STAT5A, UNC93B1, SH3BP1, SLAMF1, CYTH1, CCDC88B,
PRKCH, ADAM8, IRF7, TYMP, LCP2, MOB3C, PRKCD, LGALS9, BTG1, DENND2D, CCR7, ZNFX1, CD48, SLC15A3, OASL, SASH3, TLR2, SUN2, PPP1R18, PIK3R5, TNF, TMC6, ELL, TNFAIP3, HLA-B,
RPS6KA1, OGFR, LITAF, GRAMD1A, MSC, FMNL1, IL10RA, NFKBIE, PIM3, TNFAIP2, ADGRE5, EHD1, FERMT3, GBP2, TMC8, STXBP2, GPR84, ICAM1, TCIRG1, DUSP2, ARHGAP45, VAV1, BCL3, LILRB3, ARRB2,
WAS, TRAF1, AOAH, TICAM1, NLRC5, LILRB4, DHX58, ADCY7, TRIM22, ARHGAP27, KLF13, ARAP1, LYN, ZC3H12A, ADGRE2, LSP1, SOCS1, ARHGAP4, MYO1G, TGFB1, RASAL3, IL4R, DOCK2, NCF2, CYTIP
